Factor: ash2 (absent, small, or homeotic discs 2)
Species: Drosophila melanogaster
Database: ChIP-Atlas target genes
Method: ChIP-seq peaks within 1 kb of the transcription start site, averaged over public experiments; at most 1,000 genes are listed

Genes ranked by mean peak score (1000):
CG17065, CG3156, CG18273, Girdin, MnM, Vsp37A, spdi, CG13365, RpL32, CG7943, sn, Naus, VhaPPA1-1, Pgant3, mRpL11, HtrA2, Ugt316A1, Sfxn2, Hph, CG3857, CG3587, Mms19, Kat60, CG5541, disp,
ECSIT, rept, mRpL21, CG8204, PNPase, Gprk2, RpL24-like, Hcs, HDAC3, CG5276, CG45100, Rcc1, DNAlig3, CG31523, mAcon1, CG43346, CG43345, CG9436, CG5916, Mic26-27, fend, yem, coro, Ctl2, Kpc1,
CG42542, tapas, RhoU, Naxe, CG1271, SERCA, CG8128, Sac1, Psf1, CG32318, CG17816, ArgRS-m, spas, Miro, CG6891, CCKLR-17D3, pyd, CG12134, zpg, Rexo5, Fpgs1, CG1463, stck, CG11601, CG8206,
CG11679, RpS26, LRR, Coq9, CG30496, chas, Ddrgk1, RanGAP, Hs2st, tws, CtBP, E(Pc), CG3815, CG15892, CG15891, temp, CG3071, CG10274, Ythdc1, CG12010, Srp54k, Gen, nesd, Taf13, ninaG,
Sptz, Rassf, CenB1A, bai, Ythdf, Sec5, Cog3, Polr2H, CG11247, Nmd3, CG17776, Vps45, CG9393, CG42324, CG32267, CG14971, CG3223, CG2767, CG11052, VhaAC45, Gnptab, meigo, Pgant35A, Mtl, CG5611,
cold, Ipk2, Ten-m, Etfb, CG7789, prod, CG6791, superdeath, Alg13, Kap3, CG34348, Gyc76C, CG42637, fsd, Pex13, Myo31DF, CG6094, CG10237, l(3)73Ah, CG32163, dco, Srrm1, Shark, CG3655, Coq8,
CG13894, Tpc1, Taf7, EMC1, P58IPK, xit, Nf-YC, CG15561, Pi3K92E, Lrrk, Tapdelta, RpS20, CG17271, Ctr9, Nt5a, peo, CG12744, CG11596, ScpX, CG17597, SkpA, Hmt4-20, CG42671, mbc, Nup98-96,
CG6966, rswl, Prp19, ttm50, CG2712, Vps50, PIG-A, r2d2, Herp, Adk2, pns, CG12091, mRpL43, CG30183, eIF3m, CG8323, E(var)3-9, CG11975, Polr2J, CG15141, H, rempA, Tspo, RpS3A, Cpsf160,
CG6610, CG13295, Asx, GstT4, HisRS, CG6470, Bx, Rho1, CG8414, gw, sktl, insc, Sym, Noa36, Madm, Hrb98DE, gry, CG8507, CG32276, CG12945, eEF2, Tfb5, SelT, Rtnl1, CG31917,
Polr2E, CstF64, CG31224, Nek2, nw, dome, Ubqn, Smg5, Ance, sprt, Usp47, DnaJ-1, Abcd3, Peritrophin-A, ebi, eEF1beta, Psi, CG6426, AP-2alpha, spict, Prosap, CG5776, Sec61gamma, CG12237, smo,
CG17078, CG11858, Kdsr, beta'COP, CG9302, Reph, msl-1, CG10336, porin, SmydA-3, PCNA2, CG10366, prel, RpL41, NaCP60E, CG13955, His4:CG33909, His4:CG33905, His4:CG33903, His4:CG33901, His4:CG33889, His4:CG33887, His4:CG33885, His4:CG33883, His4:CG31611,
His3:CG33866, His3:CG33863, His3:CG33860, His3:CG33857, His3:CG33854, His3:CG33851, His3:CG33848, His3:CG33845, His3:CG33842, His3:CG33839, His3:CG33836, His3:CG33833, His3:CG33830, His3:CG33827, His3:CG33824, His3:CG33821, His3:CG33818, His3:CG33815, His3:CG33812, His3:CG33809, His3:CG33806, His3:CG33803, His3:CG31613, His2B:CG33904, His2B:CG33898,
His2B:CG33896, His2B:CG33894, His2B:CG33892, His2B:CG33890, His2B:CG33868, noc, RpL23A, nonC, Atx-1, CG9018, ACXD, Rnb, Ire1, Drice, Mrm2, Oseg1, Exo70, Rat1, Polr1F, Khc, CG33017, CG12024, CG15118, CG15111, Zw10,
Pez, Klp3A, Cpr, mRpL39, Prosbeta2, mmy, Gyf, beag, TBPH, Ada, Chchd3, eEF1alpha1, qsm, sw, CG7914, CG2004, CG1785, CG14194, dbo, DCP2, mRpL27, CG15435, Pitslre, CG4042, Git,
Elp2, CG4293, CG32772, CG1582, CG15208, Appl, kraken, CG4291, CG1888, Sox102F, nrv1, kibra, Sox14, lqfR, CG13850, Ptip, Socs36E, Zmynd8, CG17681, Fen1, Dek, Hrb87F, B52, scra, for,
Karybeta3, CG1360, bin3, Tdg, Pur-alpha, Ltn1, His2B:CG33910, His2B:CG33902, His2B:CG17949, His2A:CG33829, His2A:CG33826, His2A:CG33823, His2A:CG33820, His2A:CG33817, His2A:CG33814, His2A:CG33808, His2A:CG31618, CG9300, Ssl1, Chro, RasGAP1, GATAd, CG14434, rngo, lilli,
Pcf11, Dd, Cyp6a22, CG1486, Cdc50, CG7546, CG10628, Dus3, Usp15-31, Spec2, RpL13A, Dph4, mub, RpS24, CG3732, tant, Jon65Ai, vimar, CG30156, CG17002, lft, vlc, Pp1-87B, NANS, CG9410,
CG15908, Pde11, CG9747, IKKbeta, His2B:CG33908, His2B:CG33906, His2B:CG33900, His2B:CG33888, His2B:CG33886, His2B:CG33884, His2B:CG33880, His2B:CG33878, His2B:CG33870, CG5013, how, eIF3c, CCHa1-R, RabGGTb, Tpst, Sbat, Prx6a, CG46311, rdog, klar, cos,
Dhx15, BORCS6, wde, bigmax, Hmu, CG12935, wech, Pten, arr, PGAP2, Clp, PolrMT, ihog, atl, Syx18, CG14339, snf, Hml, Esyt2, Cdk7, Cftr, BckdhB, vari, CG9328, eIF4G2,
betaTub56D, Tat, Shc, CG7744, CG33111, AMPKalpha, usp, Sarm, RpL31, CG43658, CG4313, CG12929, Ada2b, Actn, ppk5, mei-P26, Mkrn1, CG8578, ArgRS, AGO2, tsh, Jheh2, Sin1, CG17385, mu2,
Cnb, CG13901, CG13887, l(2)34Fd, cue, Rab14, Psa, Clc, CG6951, CG17233, Rca1, GstD1, ATP8A, ocm, ds, Ufl1, CG1943, Unc-115a, zetaCOP, CG13032, SmD3, RpS3, RpS27, Oda, Nup37,
mth, Taf3, THADA, Ptpmeg, Nup62, MICU3, Hers, CG7997, pippin, CG33941, CG18766, mura, RnpS1, CG11403, alien, Try29F, Trx2, His2A:CG33865, His2A:CG33862, His2A:CG33850, His2A:CG33847, His2A:CG33844, His2A:CG33841, His2A:CG33838, His2A:CG33835,
His2A:CG33832, CycT, CG18661, sqd, Tango6, Nak, PolQ, sowah, Usp1, spn-A, Rpp14b, Rpp14a, Plc21C, CG7950, qtc, fl(2)d, Rpn11, CG13339, yrt, nej, mod, krz, dpa, didum, cher,
RpS25, CG4820, ea, CG6236, dop, cyc, CG43711, CG43659, Art7, SuUR, Pgant5, Mapmodulin, CG5828, CG45101, CG32075, larp, Trc8, RpL10, stai, Kdm5, Tsp26A, sbb, pot, mor, cyst,
Hel89B, CtsB, CG7724, CG15098, CG15083, amrt, stx, ras, omd, flfl, Strip, Gtpx, Gdap2, Aps, sesB, dup, SRPK, PRL-1, EndoGI, Lipt2, Dpm3, CG14650, sax, mib1, mahj,
PTP-ER, Nop17l, Hsp68, Dll, CG31021, CG2246, lap, heph, Ran, NTPase, Lint-1, Dis3, Rrp5, CG10055, Rpn13, CtsL1, CG5928, CG11007, AdipoR, Adss, shf, miple2, sdk, Jupiter, FBXO11,
CG14710, ATPsynO, slim, Ttd14, hh, wdb, pins, bol, Dhpr, Atxn7, twin, cav, NtR, GM130, Flo1, CG30466, Aldh-III, vvl, mfrn, Rm62, Ptpa, Gp93, CG9662, tai, lace,
kune, Ziz, Snp, RpS28a, Pp2B-14D, ND-13A, Msp300, Mgat2, MFS16, CG41099, CG34203, CG13501, Axn, drm, brat, KP78b, KP78a, Galphai, pan, mxc, Svil, RpS23, Larp7, CG15877, mRpS26,
Oatp30B, ORY, CG13698, egl, Usp10, Lasp, Dab, CG43954, Polr1D, jvl, eff, spirit, Tsp39D, RpS30, Pep, CG12065, CG30338, CG1902, Acsl, Syp, Pak3, Lrr47, Fatp1, CG10405, CCT5,
Ubc6, Sf3b2, CG17219, cic, MED8, CG8929, kra, brun, SecS, CG2614, rpr, Fmr1, CG7692, tacc, salm, retm, frj, Shmt, CG45263, CG3726, CG15365, Sec61alpha, His4:CG33899, His4:CG33897, His4:CG33895,
His4:CG33893, His4:CG33891, Galphaq, Daxx, CG8372, CG8360, CG8353, CG45086, CG43051, CG13551, Ndfip, Mbs, Krn, Diap1, CG7484, CG6073, CG3529, CG34130, Ip6k, baf, Cka, ana2, MrgBP, Lar, Ggamma1,
Nadk1a, CG13751, ro, capt, Tango14, T48, Rbf, Idh3a, Diedel, CoRest, CG2794, CG2310, uncNacbeta, galectin, Tango5, RpS10b, sbr, ntc, mbt, cta, Sgs1, IntS10, Dyrk3, Dph1, Cadps,
CG32264, CG2017, Pgls, CNBP, CG9849, CG12096, Bap60, oxt, Mcad, CG13807, CG12163, Ank2, slmb, eIF5B, armi, Vha55, Tsr1, TMEM216, Snx3, Cks85A, CG5793, CG46463, aus, Adk3, RanBPM,
Nup44A, ACC, cpo, cact, hay, Vps4, Sema2a, SKIP, Pak, Indy, Edem2, CG7772, CG7518, CG44194, CG42536, CG42535, CG34001, CG17327, CG16974, CG11360, Abl, msk, Cul5, Bicra, Arp3,
fy, emb, RpS5a, RpL35, Rab18, Chchd2, CG6163, CG4592, CG13949, wdn, stg, Tm1, Src64B, Hil, HDAC1, CG9945, CG45544, Prp39, CG13506, CG12581, trr, psq, mRpL16, lbk, glo,
endos, alph, Cht2, COX5A, CG8001, CG6650, CG31041, CG10731, sol, snama, siz, mfas, eEF1gamma, SCAP, MAN1, His4:CG33869, Chi, CG11141, CG11127, CG10581, wake, velo, loco, ari-1, Uba1,
RpL21, PKD, Fancm, CG4497, CG43229, COX7AL2, CG1764, CG14671, CG12746, CAP, Best1, Alg-2, chinmo, RpS16, RpL6, Polr1B, Pcl, Hsf, His4:CG33875, His4:CG33873, His4:CG33871, His2A:CG33859, His2A:CG33856, His2A:CG33853, CG4502,
CG4294, Shrm, Fhos, CG14722, Blm, phtf, SsRbeta, Pgm1, Gga, CG32409, kis, RpS11, sqh, homer, eIF4E1, dtn, Snap29, Slu7, Sgt, Pkc98E, Liprin-alpha, CHKov1, CG5554, BicD, woc,
vas, tank, su(f), solo, l(2)gd1, capu, ap, Tpi, TfIIS, Scm, Reps, Ent1, Dh44, Cpsf6, CG7900, CG17162, Ypel, CG12194, CG10555, ATPsyndelta, verm, Mettl2, Cyt-c-p, CG4619, Arglu1,
Bgb, Atx2, Datp, hng1, Scsalpha1, RpL36A, Pdi, Megf8, Elp1, Csk, Isha, opm, dob, RpS9, RpS15, CG4927, dbe, corto, PNUTS, crc, RpL10Ab, Mondo, Lrch, CLIP-190, CG5946
